Organism: Gallus gallus
Source: Gene Ontology annotations
Aspect: biological process
Evidence codes: IBA biological aspect of ancestor; ISS sequence or structural similarity

Genes annotated directly (4):
- SUB1 (SUB1 regulator of transcription): involved in, IBA
- CAND1 (cullin associated and neddylation dissociated 1): involved in, ISS
- LOC107055444 (activated RNA polymerase II transcriptional coactivator p15-like): involved in, IBA
- PSMC6 (proteasome 26S subunit, ATPase 6): involved in, IBA

GO term: positive regulation of RNA polymerase II transcription preinitiation complex assembly
Any process that activates or increases the frequency, rate or extent of RNA polymerase II transcriptional preinitiation complex assembly.
Identifier: GO:0045899
Synonyms: positive regulation of RNA polymerase II transcriptional pre-initiation complex assembly; positive regulation of RNA polymerase II transcriptional pre-initiation complex biosynthesis; positive regulation of RNA polymerase II transcriptional preinitiation complex assembly; positive regulation of RNA polymerase II transcriptional preinitiation complex formation; up regulation of RNA polymerase II transcriptional preinitiation complex assembly; up-regulation of RNA polymerase II transcriptional preinitiation complex assembly
Parent terms: is a positive regulation of protein-containing complex assembly; is a regulation of RNA polymerase II transcription preinitiation complex assembly; is a positive regulation of transcription initiation by RNA polymerase II
Regulates: positively regulates RNA polymerase II preinitiation complex assembly
